Organism: Homo sapiens
Source: ChEA3 tissue library, muscle
Content: genes co-expressed with the factor in samples of this tissue

Co-expressed genes (300):
CHURC1-FNTB, AC008074.1, AC073109.2, BDP1P, RP11-497J7.2, RP3-369A17.6, NT5C3AP1, ZFP91-CNTF, YBX3, PRRG2, ZNF823, ELL3, NUP88, HLA-DOB, HCST, CAST, RP11-15K19.2, UPF2, MRPS22, MTMR14, NHEJ1, GAL3ST1, AC002985.3, ARPC4-TTLL3, RP11-468E2.4,
ZHX1-C8orf76, MACO1, ELP3, CCDC47, FCN3, ANKRD27, THOC5, AURKC, ZFP2, AC068533.7, COP1, RP11-793H13.10, GTF3C3, CTNNAL1, ZNF852, SLC6A13, PHOSPHO2, CAPN14, LENG1, TSLIG2, ZKSCAN8P1, PMF1-BGLAP, CYP2T1P, RSBN1, TYROBP,
RBBP5, PIWIL4, RP11-449H3.3, LIX1L, RMC1, DEPDC5, TYW1B, CEP19, FAM204A, CEBPZ, SHLD1, RSL1D1, DNAJA2, MYNN, ETV7, GPR34, PEX11G, INTS9, DTX2P1, CWF19L2, SLC25A33, COPS2, PAK1IP1, TRIM63, ZNF227,
ZNF35, LRRC23, RNF20, ZNF700, TTC13, ACTR5, ODR4, ZNF136, ZNF277, RRP12, ZNF18, TRMT61B, RIOX2, GALK2, HELQ, RASAL3, BLVRB, ZNF420, ZNF34, RP11-762I7.5, BIVM-ERCC5, CNOT10, SYN3, HERPUD2, NSMCE2,
LAMTOR2, ABCB7, NOS2, STRN3, MTIF3, ZFP37, INTS8, PSME1, MSH3, KHK, ZNF343, HTATIP2, KIF17, BRME1, SH3GL1P3, ABLIM2, RBM34, CD79B, ZCWPW1, RIOK2, SUGT1P1, ZNF2, RLF, FIP1L1, ZCWPW2,
ORC3, GNL3L, HDAC8, ZNF45, MTM1, PARD6A, IRX6, RAB2A, NAE1, ZNF846, ZNF235, RHBDD1, SDCCAG8, ZBTB11, ZBTB24, ZAP70, PMS2, CRACDL, FBXO8, SPICE1, TUBD1, MAK16, TANK, FSAF1, TERF2,
MRPL39, PRIMPOL, HSPE1P24, HSPA4, KRABD4, PAPOLG, AKAP8, DCLRE1C, IRAK2, AC005176.1, PUS7, NOSTRIN, AC009491.1, PEX3, CAMLG, POLR1C, PRMT1, DYRK4, RP11-167P23.4, KRTAP19-11P, PTPMT1, CTD-3073N11.5, WDR25, RP11-154D9.1, RP11-110F24.1,
RP11-463M14.1, RPL18AP17, KRTAP13-6P, RP1-300I2.3, IFNWP18, TFB2M, RP11-726G23.6, AP000567.27, CDY8P, ZNF140, SBNO1, MBD4, RP11-586K12.7, RP11-1292F20.1, UTP6, RP11-129I12.3, ALKBH2, MTCO3P46, RPL22P5, RP13-34L8.8, AC136352.1, ABC12-47043100G14.2, RP11-683L23.6, RP11-643A5.1, BPY2DP,
IGKV2D-19, RPS29P28, AC073987.2, TRNAU1AP, RBMY2UP, MTND4LP20, AC008746.9, RP11-762J3.1, RP11-275O4.4, IGHVIII-26-1, RP11-548K12.11, GU182353.5, GU182355.5, MTND6P1, FAM197Y1P, ZNF576, RP11-809F4.4, RP5-1021I20.7, AC023274.4, DEFB113, IGKV3D-34, RP11-1O2.2, RP1-197O17.3, RP11-536C10.9, DEFB112,
RP11-29A2.1, LL22NC03-30E12.11, LL22NC03-24A12.8, TUBB1P2, AB019438.66, AC005042.1, AC006499.9, AC008622.1, AC008641.1, AC010154.2, AC011380.1, AC012363.1, AC016734.1, AC018902.1, AC022210.1, AC026449.1, AC055866.1, AC063956.1, AC063956.2, AC069499.1, AC073130.2, AC087651.1, AC098784.1, AC104581.1, AC105009.1,
AC126407.1, AL049872.1, AL135842.1, AL138751.1, AL158839.1, AL162426.1, AL356135.1, AP000350.8, AP001888.1, CDY19P, CH17-184J24.2, CH17-223I5.7, CR759815.1, CR847794.1, CTD-3216D2.4, DNAJC19P2, GU182339.6, GU182343.5, GU182351.11, GU182354.3, GU182354.5, GU182358.3, IGHD1-1, IGHD1-14, IGHD1-20,
IGHD1-26, IGHD1-7, IGHD1OR15-1A, IGHD1OR15-1B, IGHD2-21, IGHD3-16, IGHD4-11, IGHD4-17, IGHD4-23, IGHD4-4, IGHD4OR15-4A, IGHD4OR15-4B, IGHD5-12, IGHD5-18, IGHD5-24, IGHD5-5, IGHD5OR15-5A, IGHD5OR15-5B, IGHD6-13, IGHD6-19, IGHD6-25, IGHD6-6, IGHD7-27, IGHJ1P, IGHV1OR16-2

Transcription factor: ZNF143 (zinc finger protein 143)
